# NB5

Organism: Homo sapiens
Source: Harmonizome dataset GDSC Cell Line Gene Expression Profiles
Set type: cell line
Association: gene-cell line associations by differential expression of gene across cell lines
Measurement: gene expression by microarray

Human neuroblastoma tumor cell line. (BRENDA Tissue and Enzyme Source Ontology, BTO_0005072)

High expression (185):
EPB41L5, BUB3, IFT70A, PCDHB11, ADAMTS3, HTR3B, NRXN1, TRIB2, PCDHB8, EML4, SCN9A, PCDHB12, BDH2, CBR4, PCDHGA3, DNM1L, CSN3, GPR50, PARG, ODAM, ZNF32, PCDHB13, KRT35, MTMR2, ANK2,
MYRIP, C1D, GPR22, NAT2, TIMM23, PTGER2, SLC30A9, ISOC1, DDX25, CHRNA5, EDNRA, CAMK4, PPEF1, EMCN, SYNPO2, BCCIP, ADAM22, PLCE1, PCDHA9, LUZP2, PTPRR, SLC8A1, CEP162, JRKL, SCARB2,
EPHA7, ABCD2, PTH2R, SEMA6D, PCDHB3, GAP43, ANO3, NUP205, NAT1, CHD1, NUP93, PIK3C2G, TMPRSS15, IGLV6-57, PCDHB6, CTNNA2, HOXD10, OR2H1, ADGRA3, PTN, HNMT, DDX1, CYSLTR2, FBP1, IQGAP2,
HSPE1, FGF13, B4GALT6, CDK5, MAP4K5, PI15, SNX7, TMLHE, ANO2, SARNP, GPC5, CHEK1, BMPR2, DYNC1I2, EIF4E, ERCC8, RET, FKBP5, TRPA1, CLASP1, TMEFF1, EIF3FP2, APC, CCDC88A, NETO2,
TFCP2, ZNF20, CCDC102B, CASP3, LSM4, ELAVL4, PHOX2B, PRKAR2B, DNAJA2, TLX2, TNNI1, RGS5, ADD3, TMEM126B, SSB, FZD3, PCDHGA1, CHRNA3, AQP8, OSGEPL1, MAPK10, MYCN, DPYSL3, TM4SF4, SLC25A21,
ZNF280A, NANOG, SPRY2, PRPH, SCRG1, GAR1, NUTF2, TLL2, POGLUT2, MSRB2, RANBP1, PRKG1, SLC25A17, MAD2L1, ADRA1A, WDR44, FOLH1, MAP9, SLC7A2, LARP7, MED17, MED28, TAC1, TTC33, COA4,
TOMM22, CASP6, PCM1, MAP3K1, ASF1A, FERMT2, HDGFL3, PHTF1, TMOD1, BNC2, HNRNPA0, DCUN1D4, FRMD4A, HTR2B, SDHAF3, SEPHS1, AGMAT, CNTFR, HAND2, FGL1, SSBP1, STMN2, EID1, DLG2, HACD3,
UNC5C, BMPR1A, RELN, PDLIM5, CLIC2, ENTPD2, HDAC2, IL5, RHOBTB1, MYCNOS

Low expression (226):
ZXDC, OGDH, TPRA1, CLCN7, CTIF, PGAP3, ANXA4, LGALS8, HEXA, SYMPK, ZNF410, NEDD9, SOWAHC, KCNAB2, VAPA, POLM, RIOK3, GOLGA4, F11R, FICD, SLC26A6, NIPAL3, TBC1D17, RCAN3, HSD3B1,
MKNK2, ARHGAP35, SGK3, PLD1, ITGB4, VRK3, ITGA3, ZZZ3, MYC, FOXO1, SBNO2, SUZ12, LILRB4, BAG5, EPYC, PRAMEF5, SMPD2, GABRA2, AHCYL1, LOC257152, ZNF148, TAF13, NAPA, HLA-DMB, MRPL2,
ANGEL1, EPHB6, F2RL1, URGCP, EML2, TSHR, TNXB, SLC35A3, SLC2A1, STX12, ATP10B, HRH2, CFLAR, HOXA6, USF2, PSG9, SLC16A3, HAUS5, ACAD10, ZC3H12A, IGSF6, SEC22A, CYP7B1, BCAT2, ZHX3,
PNPO, CEP104, FYB1, CEMIP, IRF3, SRSF4, PLXNB1, PPP1R13L, HTATIP2, ZZEF1, MAL, KLK7, ACADVL, SERP1, TRPV1, CA5B, PTP4A2, MBD2, SSH3, ITPR2, ABCA5, FOXD1, SNW1, LINC00869, UQCRC1,
IRF2BP1, ECEL1, TRIM62, GLTP, GNAT1, CBX7, PAPOLA, ANKRD13C-DT, LTBP2, SUSD6, MYD88, ZHX2, CDC42, ALDOA, STK11, MED23, GPI, MTF1, NPHS2, KPNA6, PEF1, GPATCH3, NECAP2, DNAI7, SIM2,
AP5Z1, ZNF552, CPQ, COX6B1, NDEL1, CRH, CHST8, TAPBPL, AGXT, VEGFC, MINK1, SUPT5H, APOD, HDAC1, SEC61A1, CC2D1A, HSPA1A, NDUFS7, HYI, PPP1R15A, PEX14, KLHL21, EFHD2, PIGH, EXOSC10,
C1QTNF1, PDS5B, RRAGD, PTPN2, STRN4, VPS13D, ATP6V1D, LHPP, WDR62, SEC24A, NUCB1, GPATCH1, ALDH1L1, SEMA4G, CEBPG, ELK4, GHRH, WIPF2, ATG4A, CXCL8, MAP3K3, RAB5C, ZFHX2, CHMP6, CLSTN1,
ICOSLG, DSP, F3, PEX7, CAPNS1, JAK3, GADD45G, SAMSN1, HMGCL, NUP58, ZNF593, DMPK, SEC14L4, GPRC5D, SIGLEC8, DUOX1, CEP63, COL9A2, RHOT1, RPS6KA1, MECP2, FA2H, SF3A3, RER1, RUVBL2,
OR7E24, RRAGC, PEX11B, TESPA1, USP25, FBXO42, CTDP1, ARHGEF26, CRYL1, FBXW4, TM2D1, ANKRD12, OSBP, MINAR1, FGF21, OAZ1, CLUL1, MFN2, MCF2, ERG, TXLNA, FUT3, PPP6R1, CFD, SRSF5,
WRAP73
